Organism: Macaca mulatta
Source: Gene Ontology annotations
Aspect: biological process
Evidence codes: IBA biological aspect of ancestor; IEA electronic annotation

Genes annotated directly (5):
- PRPF39 (pre-mRNA processing factor 39): involved in, IBA
- PSIP1 (PC4 and SFRS1 interacting protein 1): involved in, IEA
- SFSWAP (splicing factor SWAP): involved in, IBA
- SNRPC (small nuclear ribonucleoprotein polypeptide C): involved in, IBA; IEA
- SRSF12 (serine and arginine rich splicing factor 12): involved in, IEA

GO term: mRNA 5'-splice site recognition
Recognition of the intron 5'-splice site by components of the assembling spliceosome.
Identifier: GO:0000395
Synonyms: nuclear mRNA 5' splice site recognition; nuclear mRNA 5'-splice site recognition
Parent terms: is a mRNA splice site recognition; part of mRNA cis splicing, via spliceosome
